Organism: Homo sapiens
Source: miEAA, miRPathDB GO Molecular function mature

microRNAs (3):
hsa-miR-6835-3p hsa-miR-196b-5p hsa-miR-1276

microRNA set: ryanodine-sensitive calcium-release channel activity
